# Hypospadias

Organism: Homo sapiens
Source: Harmonizome dataset DISEASES Experimental Gene-Disease Association Evidence Scores 2025
Set type: disease
Association: gene-disease associations by integrating evidence from experimental studies
Measurement: genetic association by data aggregation from genome-wide association and other genetic association studies

A physical disorder characterized by an abnormally placed urethral opening on the underside of the penis or on the perineum. (Human Disease Ontology, DOID_10892)

Genes (48):
SHROOM4, DGKK, CCNB3, MTA3, OXER1, HAAO, EEFSEC, DNAJB8, RUVBL1, ZFHX3, TAX1BP1, HIBADH, JAZF1, HOXA9, HOXA6, HOXA10, HOXA11, HOXA5, HOXA4, HOXA3, HOXA13, HOXA2, HOXA1, HOXA7, KCNMA1,
SCG5, ARHGAP11A, GREM1, FMN1, SUCLG1, DNAH6, EXOC3, SLC9A3, KIF6, DAAM2, XKR9, EYA1, PKDCC, PRR13, PCBP2, AAAS, SP1, ESPL1, AMHR2, SP7, PFDN5, MMP2, IRX6
